Gene list: MP:0008672 increased interleukin-13 secretion
Species: Mus musculus
Database: Enrichr library MGI Mammalian Phenotype 2017
Set type: genes associated with a phenotype

Genes (21):
Rad50, Il4, Tnfrsf21, Tslp, Mmp9, Cd300lf, Cish, Retnlb, Flg, Il17b, Lpar2, Gpr84, Rgs16, Pou2af1, Mefv, Tnfsf13, Sirt7, Fbn1, Havcr1, Dusp4, Atf3
